microRNA set: Azoospermia
Species: Homo sapiens
Database: miEAA, MNDR precursor

microRNAs (551):
hsa-let-7a-1, hsa-let-7a-2, hsa-let-7a-3, hsa-let-7b, hsa-let-7c, hsa-let-7d, hsa-let-7e, hsa-let-7f-1, hsa-let-7f-2, hsa-let-7g, hsa-let-7i, hsa-mir-1-1, hsa-mir-1-2, hsa-mir-100, hsa-mir-101-1, hsa-mir-101-2, hsa-mir-103a-1, hsa-mir-103a-2, hsa-mir-103b-1, hsa-mir-103b-2, hsa-mir-105-1, hsa-mir-105-2, hsa-mir-106a, hsa-mir-106b, hsa-mir-107,
hsa-mir-10a, hsa-mir-10b, hsa-mir-1179, hsa-mir-1180, hsa-mir-1181, hsa-mir-1183, hsa-mir-1184-1, hsa-mir-1202, hsa-mir-1207, hsa-mir-122, hsa-mir-1224, hsa-mir-1227, hsa-mir-1228, hsa-mir-1229, hsa-mir-1231, hsa-mir-1233-1, hsa-mir-1233-2, hsa-mir-1234, hsa-mir-1236, hsa-mir-124-1, hsa-mir-124-2, hsa-mir-124-3, hsa-mir-1245a, hsa-mir-1245b, hsa-mir-1246,
hsa-mir-1247, hsa-mir-1249, hsa-mir-1256, hsa-mir-1258, hsa-mir-125a, hsa-mir-125b-1, hsa-mir-125b-2, hsa-mir-126, hsa-mir-1260a, hsa-mir-1266, hsa-mir-127, hsa-mir-1271, hsa-mir-1273c, hsa-mir-1275, hsa-mir-128-1, hsa-mir-128-2, hsa-mir-1285-1, hsa-mir-1285-2, hsa-mir-1286, hsa-mir-1287, hsa-mir-129-1, hsa-mir-129-2, hsa-mir-1290, hsa-mir-1293, hsa-mir-1296,
hsa-mir-1297, hsa-mir-1299, hsa-mir-1301, hsa-mir-1302-1, hsa-mir-1302-2, hsa-mir-1302-3, hsa-mir-1302-4, hsa-mir-1302-5, hsa-mir-1302-6, hsa-mir-1302-7, hsa-mir-1302-8, hsa-mir-1303, hsa-mir-1305, hsa-mir-130a, hsa-mir-130b, hsa-mir-132, hsa-mir-1322, hsa-mir-1323, hsa-mir-133a-1, hsa-mir-133a-2, hsa-mir-134, hsa-mir-135a-1, hsa-mir-135a-2, hsa-mir-135b, hsa-mir-136,
hsa-mir-137, hsa-mir-138-1, hsa-mir-138-2, hsa-mir-139, hsa-mir-140, hsa-mir-141, hsa-mir-142, hsa-mir-143, hsa-mir-144, hsa-mir-145, hsa-mir-1469, hsa-mir-146a, hsa-mir-146b, hsa-mir-1471, hsa-mir-147a, hsa-mir-147b, hsa-mir-148a, hsa-mir-148b, hsa-mir-149, hsa-mir-150, hsa-mir-151a, hsa-mir-151b, hsa-mir-152, hsa-mir-153-1, hsa-mir-153-2,
hsa-mir-154, hsa-mir-155, hsa-mir-15a, hsa-mir-15b, hsa-mir-16-1, hsa-mir-16-2, hsa-mir-17, hsa-mir-181a-1, hsa-mir-181a-2, hsa-mir-181b-1, hsa-mir-181b-2, hsa-mir-181c, hsa-mir-181d, hsa-mir-182, hsa-mir-1827, hsa-mir-183, hsa-mir-184, hsa-mir-185, hsa-mir-186, hsa-mir-187, hsa-mir-188, hsa-mir-18a, hsa-mir-18b, hsa-mir-1909, hsa-mir-190a,
hsa-mir-190b, hsa-mir-191, hsa-mir-1915, hsa-mir-192, hsa-mir-193a, hsa-mir-193b, hsa-mir-194-1, hsa-mir-194-2, hsa-mir-195, hsa-mir-196a-1, hsa-mir-196a-2, hsa-mir-196b, hsa-mir-197, hsa-mir-1972-1, hsa-mir-198, hsa-mir-199a-1, hsa-mir-199a-2, hsa-mir-199b, hsa-mir-19a, hsa-mir-19b-1, hsa-mir-19b-2, hsa-mir-200a, hsa-mir-200b, hsa-mir-200c, hsa-mir-202,
hsa-mir-203a, hsa-mir-204, hsa-mir-205, hsa-mir-206, hsa-mir-208a, hsa-mir-208b, hsa-mir-20a, hsa-mir-20b, hsa-mir-21, hsa-mir-210, hsa-mir-211, hsa-mir-2110, hsa-mir-212, hsa-mir-214, hsa-mir-215, hsa-mir-216a, hsa-mir-216b, hsa-mir-217, hsa-mir-218-1, hsa-mir-218-2, hsa-mir-22, hsa-mir-221, hsa-mir-222, hsa-mir-223, hsa-mir-224,
hsa-mir-2355, hsa-mir-23a, hsa-mir-23b, hsa-mir-24-1, hsa-mir-24-2, hsa-mir-25, hsa-mir-26a-1, hsa-mir-26a-2, hsa-mir-26b, hsa-mir-27a, hsa-mir-27b, hsa-mir-28, hsa-mir-2861, hsa-mir-296, hsa-mir-297, hsa-mir-298, hsa-mir-299, hsa-mir-29a, hsa-mir-29b-1, hsa-mir-29b-2, hsa-mir-29c, hsa-mir-300, hsa-mir-301a, hsa-mir-301b, hsa-mir-302a,
hsa-mir-302b, hsa-mir-302c, hsa-mir-302d, hsa-mir-302e, hsa-mir-302f, hsa-mir-30a, hsa-mir-30b, hsa-mir-30c-1, hsa-mir-30c-2, hsa-mir-30d, hsa-mir-30e, hsa-mir-31, hsa-mir-3130-1, hsa-mir-3130-2, hsa-mir-3148, hsa-mir-3151, hsa-mir-3163, hsa-mir-3179-1, hsa-mir-3179-2, hsa-mir-3179-3, hsa-mir-3186, hsa-mir-3196, hsa-mir-32, hsa-mir-320a, hsa-mir-320b-1,
hsa-mir-320b-2, hsa-mir-320c-1, hsa-mir-320c-2, hsa-mir-320d-1, hsa-mir-320d-2, hsa-mir-320e, hsa-mir-323a, hsa-mir-323b, hsa-mir-324, hsa-mir-325, hsa-mir-326, hsa-mir-328, hsa-mir-329-1, hsa-mir-329-2, hsa-mir-330, hsa-mir-331, hsa-mir-335, hsa-mir-337, hsa-mir-338, hsa-mir-339, hsa-mir-33a, hsa-mir-33b, hsa-mir-340, hsa-mir-342, hsa-mir-345,
hsa-mir-346, hsa-mir-34a, hsa-mir-34b, hsa-mir-34c, hsa-mir-361, hsa-mir-362, hsa-mir-363, hsa-mir-365a, hsa-mir-365b, hsa-mir-367, hsa-mir-369, hsa-mir-370, hsa-mir-371a, hsa-mir-372, hsa-mir-373, hsa-mir-374a, hsa-mir-374b, hsa-mir-375, hsa-mir-376a-1, hsa-mir-376a-2, hsa-mir-376b, hsa-mir-376c, hsa-mir-377, hsa-mir-378a, hsa-mir-378b,
hsa-mir-378c, hsa-mir-378d-1, hsa-mir-378d-2, hsa-mir-378e, hsa-mir-378f, hsa-mir-378g, hsa-mir-378h, hsa-mir-378i, hsa-mir-379, hsa-mir-381, hsa-mir-382, hsa-mir-383, hsa-mir-384, hsa-mir-3940, hsa-mir-409, hsa-mir-410, hsa-mir-411, hsa-mir-421, hsa-mir-422a, hsa-mir-423, hsa-mir-424, hsa-mir-425, hsa-mir-4257, hsa-mir-429, hsa-mir-4306,
hsa-mir-431, hsa-mir-432, hsa-mir-433, hsa-mir-448, hsa-mir-449a, hsa-mir-449b, hsa-mir-449c, hsa-mir-450a-1, hsa-mir-450a-2, hsa-mir-450b, hsa-mir-451a, hsa-mir-451b, hsa-mir-452, hsa-mir-454, hsa-mir-455, hsa-mir-483, hsa-mir-484, hsa-mir-485, hsa-mir-486-1, hsa-mir-487a, hsa-mir-487b, hsa-mir-488, hsa-mir-489, hsa-mir-490, hsa-mir-491,
hsa-mir-492, hsa-mir-493, hsa-mir-494, hsa-mir-495, hsa-mir-497, hsa-mir-498, hsa-mir-499a, hsa-mir-499b, hsa-mir-500a, hsa-mir-500b, hsa-mir-501, hsa-mir-502, hsa-mir-503, hsa-mir-504, hsa-mir-505, hsa-mir-506, hsa-mir-507, hsa-mir-508, hsa-mir-509-1, hsa-mir-509-2, hsa-mir-509-3, hsa-mir-510, hsa-mir-511, hsa-mir-512-1, hsa-mir-512-2,
hsa-mir-513a-1, hsa-mir-513a-2, hsa-mir-513b, hsa-mir-513c, hsa-mir-514a-1, hsa-mir-514a-2, hsa-mir-514a-3, hsa-mir-515-1, hsa-mir-515-2, hsa-mir-516a-1, hsa-mir-516a-2, hsa-mir-516b-1, hsa-mir-516b-2, hsa-mir-517a, hsa-mir-517c, hsa-mir-518a-1, hsa-mir-518a-2, hsa-mir-518b, hsa-mir-518c, hsa-mir-518e, hsa-mir-518f, hsa-mir-519a-1, hsa-mir-519a-2, hsa-mir-519b, hsa-mir-519c,
hsa-mir-519d, hsa-mir-519e, hsa-mir-520a, hsa-mir-520b, hsa-mir-520c, hsa-mir-520d, hsa-mir-520e, hsa-mir-520f, hsa-mir-520g, hsa-mir-520h, hsa-mir-521-1, hsa-mir-521-2, hsa-mir-522, hsa-mir-523, hsa-mir-524, hsa-mir-525, hsa-mir-526a-1, hsa-mir-526a-2, hsa-mir-526b, hsa-mir-527, hsa-mir-532, hsa-mir-539, hsa-mir-542, hsa-mir-544a, hsa-mir-544b,
hsa-mir-545, hsa-mir-548a-1, hsa-mir-548a-2, hsa-mir-548a-3, hsa-mir-548b, hsa-mir-548c, hsa-mir-548d-1, hsa-mir-548d-2, hsa-mir-550a-1, hsa-mir-550a-2, hsa-mir-550a-3, hsa-mir-550b-1, hsa-mir-550b-2, hsa-mir-551a, hsa-mir-552, hsa-mir-557, hsa-mir-561, hsa-mir-564, hsa-mir-567, hsa-mir-569, hsa-mir-570, hsa-mir-571, hsa-mir-572, hsa-mir-574, hsa-mir-575,
hsa-mir-577, hsa-mir-582, hsa-mir-583, hsa-mir-584, hsa-mir-589, hsa-mir-590, hsa-mir-591, hsa-mir-592, hsa-mir-593, hsa-mir-595, hsa-mir-596, hsa-mir-598, hsa-mir-599, hsa-mir-600, hsa-mir-601, hsa-mir-602, hsa-mir-603, hsa-mir-605, hsa-mir-608, hsa-mir-610, hsa-mir-611, hsa-mir-612, hsa-mir-614, hsa-mir-615, hsa-mir-616,
hsa-mir-617, hsa-mir-619, hsa-mir-621, hsa-mir-622, hsa-mir-624, hsa-mir-625, hsa-mir-627, hsa-mir-628, hsa-mir-629, hsa-mir-630, hsa-mir-632, hsa-mir-633, hsa-mir-635, hsa-mir-636, hsa-mir-637, hsa-mir-638, hsa-mir-640, hsa-mir-641, hsa-mir-642a, hsa-mir-642b, hsa-mir-646, hsa-mir-647, hsa-mir-648, hsa-mir-650, hsa-mir-652,
hsa-mir-654, hsa-mir-655, hsa-mir-657, hsa-mir-658, hsa-mir-659, hsa-mir-660, hsa-mir-661, hsa-mir-662, hsa-mir-663a, hsa-mir-663b, hsa-mir-664a, hsa-mir-668, hsa-mir-671, hsa-mir-675, hsa-mir-7-1, hsa-mir-7-2, hsa-mir-7-3, hsa-mir-708, hsa-mir-711, hsa-mir-718, hsa-mir-744, hsa-mir-758, hsa-mir-760, hsa-mir-765, hsa-mir-766,
hsa-mir-767, hsa-mir-769, hsa-mir-873, hsa-mir-874, hsa-mir-885, hsa-mir-9-1, hsa-mir-9-2, hsa-mir-9-3, hsa-mir-922, hsa-mir-92a-1, hsa-mir-92a-2, hsa-mir-92b, hsa-mir-93, hsa-mir-933, hsa-mir-935, hsa-mir-938, hsa-mir-941-1, hsa-mir-941-3, hsa-mir-941-4, hsa-mir-942, hsa-mir-944, hsa-mir-95, hsa-mir-96, hsa-mir-98, hsa-mir-99a,
hsa-mir-99b
